Periodic Fever Syndrome
Homo sapiens, DisGeNET, all sources

UMLS: C3889979
Class: Disease or Syndrome

Score 0.1 to 0.3 (2):
MVK, NLRP3

Score below 0.1, mostly text-mined (14):
- MEFV (MEFV innate immunity regulator, pyrin)
- TNFRSF1A (TNF receptor superfamily member 1A)
- TNF (tumor necrosis factor)
- NLRP12 (NLR family pyrin domain containing 12)
- IL1B (interleukin 1 beta)
- CASP1 (caspase 1)
- CAPS (calcyphosine)
- IL1A (interleukin 1 alpha)
- IL1RN (interleukin 1 receptor antagonist)
- RIPK1 (receptor interacting serine/threonine kinase 1)
- CES2 (carboxylesterase 2)
- SPAG7 (sperm associated antigen 7)
- NOD2 (nucleotide binding oligomerization domain containing 2)
- GSDMD (gasdermin D)
